Term: Senior-Loken syndrome
Species: Homo sapiens
Database: DISEASES (Jensen lab), knowledge channel; confidence from 1 to 5
Description: A syndrome characterized by progressive wasting of the filtering unit of the kidney (nephronophthisis), with or without medullary cystic renal disease, and progressive eye disease.
Identifier: DOID:0050576
Synonyms: juvenile nephronophthisis with Leber amaurosis; renal dysplasia and retinal aplasia; renal dysplasia retinal aplasia; renal-retinal syndrome; Senior-Løken syndrome
Parent terms: is a autosomal recessive disease; is a Leber congenital amaurosis; is a syndrome; is a cystic kidney disease; is a Hereditary Optic Atrophies

Genes annotated directly (2):
- IQCB1 (IQ motif containing B1): confidence 5, MedlinePlus
- SDCCAG8 (SHH signaling and ciliogenesis regulator SDCCAG8): confidence 5, MedlinePlus

Genes annotated directly: confidence 5, MedlinePlus | confidence 4, UniProtKB-KW (4):
CEP290, NPHP1, NPHP4, WDR19
